Disease: Congenital anomaly of face
Species: Homo sapiens
Database: DisGeNET, all sources
UMLS: C0266617
Class: Congenital Abnormality

Score 0.3 or more (2):
- SOX4 (SRY-box transcription factor 4)
- SKIC3 (SKI3 subunit of superkiller complex)

Score 0.1 to 0.3 (6):
MTOR, MAP2K1, SLC2A1, NUP214, SHOC2, FIBP

Score below 0.1, mostly text-mined (105):
- ZEB2 (zinc finger E-box binding homeobox 2)
- PITX2 (paired like homeodomain 2)
- TMCO1 (transmembrane and coiled-coil domains 1)
- BMPR1A (bone morphogenetic protein receptor type 1A)
- EXT1 (exostosin glycosyltransferase 1)
- FLNA (filamin A)
- STXBP1 (syntaxin binding protein 1)
- SURF1 (SURF1 cytochrome c oxidase assembly factor)
- TBX1 (T-box transcription factor 1)
- TBCE (tubulin folding cofactor E)
- KDM6A (lysine demethylase 6A)
- SMC1A (structural maintenance of chromosomes 1A)
- JAG1 (jagged canonical Notch ligand 1)
- BMAL1 (basic helix-loop-helix ARNT like 1)
- BCL9 (BCL9 transcription coactivator)
- BMP4 (bone morphogenetic protein 4)
- CREBBP (CREB binding lysine acetyltransferase)
- DGCR (DiGeorge syndrome chromosome region)
- DNMT3B (DNA methyltransferase 3 beta)
- EMX2 (empty spiracles homeobox 2)
- ENG (endoglin)
- EP300 (EP300 lysine acetyltransferase)
- ERF (ETS2 repressor factor)
- ACSL3 (acyl-CoA synthetase long chain family member 3)
- FGFR1 (fibroblast growth factor receptor 1)
- FGFR3 (fibroblast growth factor receptor 3)
- FGFR2 (fibroblast growth factor receptor 2)
- FMR1 (fragile X messenger ribonucleoprotein 1)
- FZD2 (frizzled class receptor 2)
- GP1BB (glycoprotein Ib platelet subunit beta)
- HPT (hypoparathyroidism)
- HRAS (HRas proto-oncogene, GTPase)
- IGF1R (insulin like growth factor 1 receptor)
- LBR (lamin B receptor)
- MAPT (microtubule associated protein tau)
- OCRL (OCRL inositol polyphosphate-5-phosphatase)
- PAFAH1B1 (platelet activating factor acetylhydrolase 1b regulatory subunit 1)
- PAX3 (paired box 3)
- PTPN11 (protein tyrosine phosphatase non-receptor type 11)
- RAD21 (RAD21 cohesin complex component)
- ATXN2 (ataxin 2)
- SNAP25 (synaptosome associated protein 25)
- TCF4 (transcription factor 4)
- TFAP2B (transcription factor AP-2 beta)
- TRPS1 (transcriptional repressor GATA binding 1)
- TWIST1 (twist family bHLH transcription factor 1)
- UBE2A (ubiquitin conjugating enzyme E2 A)
- VWF (von Willebrand factor)
- XRCC4 (X-ray repair cross complementing 4)
- ZIC2 (Zic family zinc finger 2)
- CND (Corneal dermoids)
- CASK (calcium/calmodulin dependent serine protein kinase)
- CCNK (cyclin K)
- AP1S2 (adaptor related protein complex 1 subunit sigma 2)
- HERC1 (HECT and RLD domain containing E3 ubiquitin protein ligase family member 1)
- TOP3B (DNA topoisomerase III beta)
- PDLIM1 (PDZ and LIM domain 1)
- SMC3 (structural maintenance of chromosomes 3)
- TRIP12 (thyroid hormone receptor interactor 12)
- SNAP29 (synaptosome associated protein 29)
- EFTUD2 (elongation factor Tu GTP binding domain containing 2)
- NRXN3 (neurexin 3)
- POLR1C (RNA polymerase I and III subunit C)
- HDAC4 (histone deacetylase 4)
- MED12 (mediator complex subunit 12)
- CITED2 (Cbp/p300 interacting transactivator with ED-rich tail 2)
- TUBB3 (tubulin beta 3 class III)
- TACC3 (transforming acidic coiled-coil containing protein 3)
- HBS1L (HBS1 like translational GTPase)
- ATE1 (arginyltransferase 1)
- TAB2 (TGF-beta activated kinase 1 (MAP3K7) binding protein 2)
- POGZ (pogo transposable element derived with ZNF domain)
- PACS2 (phosphofurin acidic cluster sorting protein 2)
- SATB2 (SATB homeobox 2)
- MED13L (mediator complex subunit 13L)
- HEY2 (hes related family bHLH transcription factor with YRPW motif 2)
- ANKRD11 (ankyrin repeat domain 11)
- SMARCAL1 (SNF2 related chromatin remodeling annealing helicase 1)
- KCNK4 (potassium two pore domain channel subfamily K member 4)
- ZDHHC9 (zDHHC palmitoyltransferase 9)
- WAC (WW domain containing adaptor with coiled-coil)
- LGSN (lengsin, lens protein with glutamine synthetase domain)
- WWOX (WW domain containing oxidoreductase)
- NSUN2 (NOP2/Sun RNA methyltransferase 2)
- PHIP (PHIP subunit of CUL4-Ring ligase complex)
- SETD5 (SET domain containing 5)
- FAM20C (FAM20C golgi associated secretory pathway kinase)
- KCNT1 (potassium sodium-activated channel subfamily T member 1)
- FHIP2A (FHF complex subunit HOOK interacting protein 2A)
- XYLT1 (xylosyltransferase 1)
- METTL4 (methyltransferase 4, N6-adenosine)
- PGAP1 (post-GPI attachment to proteins inositol deacylase 1)
- WNT10A (Wnt family member 10A)
- COG8 (component of oligomeric golgi complex 8)
- SYVN1 (synoviolin 1)
- KIRREL3 (kirre like nephrin family adhesion molecule 3)
- GLIS2 (GLIS family zinc finger 2)
- G6PC3 (glucose-6-phosphatase catalytic subunit 3)
- VPS13B (vacuolar protein sorting 13 homolog B)
- GLIS3 (GLIS family zinc finger 3)
- EBF3 (EBF transcription factor 3)
- NALCN (sodium leak channel, non-selective)
- KIF7 (kinesin family member 7)
- LINC01551 (long independently transcribed non-coding RNA 1551)
- SEPT5-GP1BB (SEPT5-GP1BB readthrough)
